Organism: Danio rerio
Source: FishEnrichr library Phenotype GeneRIF Predicted zscore
Set type: genes predicted for the term from their co-expression with genes already linked to it

Genes (62):
rac1a, cxadr, ttpa, slc43a1a, ttk, fbl, f10, esco2, ror2, ybx1, foxa3, ryk, dlc, rab11a, gata6, amotl2a, gatm, panx1a, foxa2, prim1, sae1, gamt, ddx39ab, ccnd1, rbmx,
elavl1a, apoc1, snu13b, smarca4a, hars, ewsr1a, sox3, yap1, dio1, csad, fzd7b, vangl2, dvl2, sec31a, ephb4b, alcamb, nos2b, sox2, dld, plxnb2a.1, agt, leg1.1, etv4, akt2, ajuba,
dkc1, lfng, sec13, gspt1l, shbg, selenoh, pes1, smo, slco1d1, gpc4, ssrp1a, id1

Gene list: somite 4
